Organism: Caenorhabditis elegans
Source: WormEnrichr library GO Molecular Function AutoRIF Predicted zscore
Set type: genes predicted for the term from their co-expression with genes already linked to it

Genes (200):
hum-6, cyp-42A1, eps-8, nid-1, maph-1.1, sym-1, chtb-1, C09F9.2, F10G8.8, mua-3, F14B8.5, glf-1, oac-46, tln-1, nhr-41, ptr-1, rga-9, dbd-2, srf-3, K03B8.6, ZC84.1, C11H1.5, F47B7.2, crt-1, grh-1,
nhx-9, agmo-1, noah-2, ptr-15, R02F11.1, Y65B4BL.1, H42K12.3, lgx-1, col-76, shn-1, grd-1, W01C8.5, nas-37, unc-44, mboa-1, subs-4, K02G10.5, clec-78, C14B9.2, syg-1, gly-6, B0393.5, F44E2.4, let-4, calu-1,
dre-1, T03D8.6, ZC123.1, gtnt-16, ptr-11, sqt-1, Y34B4A.10, test-1, lon-3, T19B10.5, copb-1, ile-2, T10H10.2, nra-4, hum-4, crb-1, dex-1, dbd-18, F21E9.2, fkb-3, T08G2.2, let-268, C14H10.3, phy-2, nhx-8,
F41G3.3, enpl-1, ptr-4, dpy-5, H03E18.1, T06G6.6, F30H5.3, fkb-5, eat-17, dpy-3, noah-1, cdh-9, K08E7.5, pan-1, fasn-1, dnj-7, F46G11.2, F23H12.5, dpy-8, T19B10.2, ptr-19, R03H10.2, cor-1, tag-123, hsp-3,
T22F7.3, Y47D9A.1, C34F6.1, Y71G12B.25, copd-1, K08B12.1, cdh-5, acn-1, C01B10.11, pat-2, rml-5, tsp-14, Y43F4A.1, lgc-22, D1054.9, F49E10.2, C01F1.5, mig-6, dbd-8, ZK154.1, vab-19, F26A10.2, aagr-4, ZK1025.8, eef-1A.2,
C05C8.7, F52F10.2, mltn-3, lpr-3, dpy-7, ajm-1, mlt-10, C32D5.12, unc-52, hlb-1, Y48G1BR.1, ptr-18, txdc-12.1, C53C11.5, gldi-9, mlt-8, blmp-1, K10D3.4, ZC374.2, cdh-12, lim-8, F56A8.3, W05B2.2, Y73E7A.8, pat-4,
T26C5.2, dpy-11, dpy-18, prmn-1, mlt-11, Y46G5A.29, let-2, col-99, ptr-16, rml-4, cuti-1, grl-7, T27A10.6, bus-4, emb-9, F01G10.10, F56D2.3, clec-180, sqt-2, F01D5.6, lpr-5, wrt-1, idpp-1, gly-8, F56D3.1,
Y57G11C.31, bus-8, dpy-2, mlt-9, tag-297, lipl-6, let-653, col-46, T04B8.5, sups-1, ZK1025.2, acs-20, igcm-1, osr-1, alh-3, fdgt-1, bus-5, wdr-62, let-805, ptc-3, bre-1, C34C12.6, C06G1.1, eat-20, lips-9

Set: protein disulfide isomerase activity (GO:0003756)
